# cytoplasmic translational termination

Organism: Arabidopsis thaliana
Source: Gene Ontology annotations
Aspect: biological process
Evidence codes: IBA biological aspect of ancestor

The process resulting in the release of a polypeptide chain from the ribosome in the cytoplasm, usually in response to a termination codon.

Genes annotated directly (3):
- ERF1-2 (eukaryotic release factor 1-2): involved in, IBA
- ERF1-3 (eukaryotic release factor 1-3): involved in, IBA
- ERF1-1 (eukaryotic release factor 1-1): involved in, IBA

Identifier: GO:0002184
Parent terms: is a translational termination; part of cytoplasmic translation
